Organism: Homo sapiens
Source: miEAA, GO Annotations indirect mature

microRNAs (146):
- hsa-miR-122-5p
- hsa-miR-1224-3p
- hsa-miR-122b-5p
- hsa-miR-1249-3p
- hsa-miR-1277-5p
- hsa-miR-1279
- hsa-miR-1281
- hsa-miR-129-5p
- hsa-miR-1294
- hsa-miR-1295b-5p
- hsa-miR-1306-5p
- hsa-miR-130a-3p
- hsa-miR-130b-3p
- hsa-miR-1468-3p
- hsa-miR-148b-3p
- hsa-miR-181a-5p
- hsa-miR-1825
- hsa-miR-1908-5p
- hsa-miR-1912-3p
- hsa-miR-192-5p
- hsa-miR-197-3p
- hsa-miR-199a-3p
- hsa-miR-199a-5p
- hsa-miR-199b-5p
- hsa-miR-19a-3p
- hsa-miR-19b-3p
- hsa-miR-205-5p
- hsa-miR-20a-5p
- hsa-miR-215-3p
- hsa-miR-218-1-3p
- hsa-miR-218-5p
- hsa-miR-25-3p
- hsa-miR-25-5p
- hsa-miR-26b-5p
- hsa-miR-301a-3p
- hsa-miR-301b-3p
- hsa-miR-30c-5p
- hsa-miR-30e-5p
- hsa-miR-3130-5p
- hsa-miR-3135b
- hsa-miR-3157-5p
- hsa-miR-3184-3p
- hsa-miR-3187-3p
- hsa-miR-32-5p
- hsa-miR-320a-3p
- hsa-miR-320b
- hsa-miR-320c
- hsa-miR-320d
- hsa-miR-320e
- hsa-miR-324-5p
- hsa-miR-329-3p
- hsa-miR-335-5p
- hsa-miR-33a-5p
- hsa-miR-33b-5p
- hsa-miR-362-3p
- hsa-miR-363-3p
- hsa-miR-3652
- hsa-miR-3664-5p
- hsa-miR-3666
- hsa-miR-367-3p
- hsa-miR-3679-3p
- hsa-miR-3680-3p
- hsa-miR-377-5p
- hsa-miR-3925-3p
- hsa-miR-409-5p
- hsa-miR-4267
- hsa-miR-4287
- hsa-miR-4295
- hsa-miR-4300
- hsa-miR-4429
- hsa-miR-4430
- hsa-miR-4435
- hsa-miR-4473
- hsa-miR-4482-5p
- hsa-miR-4487
- hsa-miR-450b-5p
- hsa-miR-4534
- hsa-miR-454-3p
- hsa-miR-455-3p
- hsa-miR-4633-3p
- hsa-miR-4635
- hsa-miR-4644
- hsa-miR-4653-3p
- hsa-miR-4671-3p
- hsa-miR-4685-3p
- hsa-miR-4695-5p
- hsa-miR-4701-5p
- hsa-miR-4717-3p
- hsa-miR-4722-5p
- hsa-miR-4768-3p
- hsa-miR-483-3p
- hsa-miR-485-5p
- hsa-miR-500a-3p
- hsa-miR-500b-3p
- hsa-miR-504-3p
- hsa-miR-507
- hsa-miR-508-5p
- hsa-miR-5088-3p
- hsa-miR-5186
- hsa-miR-548aj-5p
- hsa-miR-548aw
- hsa-miR-548c-3p
- hsa-miR-548f-5p
- hsa-miR-548g-5p
- hsa-miR-548s
- hsa-miR-548x-5p
- hsa-miR-557
- hsa-miR-5589-3p
- hsa-miR-5591-5p
- hsa-miR-578
- hsa-miR-585-5p
- hsa-miR-588
- hsa-miR-6086
- hsa-miR-6089
- hsa-miR-6134
- hsa-miR-642a-3p
- hsa-miR-642b-3p
- hsa-miR-6499-3p
- hsa-miR-6500-5p
- hsa-miR-6512-3p
- hsa-miR-6514-5p
- hsa-miR-6516-5p
- hsa-miR-658
- hsa-miR-660-5p
- hsa-miR-665
- hsa-miR-6720-5p
- hsa-miR-6721-5p
- hsa-miR-6726-5p
- hsa-miR-6730-3p
- hsa-miR-6734-3p
- hsa-miR-6773-3p
- hsa-miR-6785-3p
- hsa-miR-6840-3p
- hsa-miR-6849-3p
- hsa-miR-6874-5p
- hsa-miR-6879-3p
- hsa-miR-6887-3p
- hsa-miR-7112-5p
- hsa-miR-766-3p
- hsa-miR-7854-3p
- hsa-miR-8082
- hsa-miR-889-3p
- hsa-miR-920
- hsa-miR-92a-3p
- hsa-miR-92b-3p
- hsa-miR-96-5p

microRNA set: lipid transporter activity (GO:0005319)
